# protein targeting to membrane (GO:0006612)

Organism: Caenorhabditis elegans
Source: WormEnrichr library GO Biological Process GeneRIF
Set type: genes linked to the term through PubMed papers that mention both

Genes (43):
cla-1 cccp-1 vab-10 lpr-3 lpr-1 let-7 mcu-1 sid-5 sep-1 ccm-3 phb-2 sec-22 eff-1 unc-13 pkc-2 ced-7 rab-10 lin-23 dat-1 slo-1 sma-6 myrf-1 cho-1 ire-1 cdc-25.2
slo-2 unc-108 ist-1 unc-18 myrf-2 atg-9 erg-28 ncap-1 apa-2 tsp-12 sma-10 hizr-1 tom-1 sid-1 tsp-14 rab-28 sup-17 gop-1
